TK10
Homo sapiens, Harmonizome dataset GDSC Cell Line Gene Expression Profiles

TK-10 was derived from a specimen of primary RCC obtained following a left radical nephrectomy in a 43-year-old male on August 21, 1980. (BRENDA Tissue and Enzyme Source Ontology, BTO_0004283)

Set type: cell line
Association: gene-cell line associations by differential expression of gene across cell lines
Measurement: gene expression by microarray

High expression (146):
SDS CLCF1 GPBP1L1 KL DPP4 PARD6B PLEKHA2 TAS2R4 SPTBN1 GPR135 DNAI4 USP24 TMSB4Y ITGB8 NOTCH2 HOXA2 MICU1 CSTF3 SHMT1 HNF4G BICC1 GOLGA8B HACD3 SLC9D1 CPM
UGT2A3 TP53BP2 TMEM51 KCNJ16 PTPN3 PRPF18 MLLT10 MAP3K1 ITGB3 CCNH PDE6A PDZK1 GLS MPZL1 AUH F11 RNF19A CDH16 PDZK1IP1 ADAMTS3 HAVCR1 SLC17A3 COA3 MAP3K20 SUV39H2
EVC EFCAB14 SLC17A1 LARP4B BAIAP2L2 ALPK3 ANXA4 ERC1 KLF6 GTF2I SEPHS1 PPP6R3 CD1B PTPN14 SMAD3 BHMT2 EXOC4 STAT4 PFDN1 ITM2B MIA2 YIPF1 MINDY2 KITLG HKDC1
IL25 OR2H2 VPS13A HOXA5 CNTN2 NAT8B CDH6 EML4 DIO1 SNIP1 PECR CAVIN2 SLC4A4 ASTN2 ADAM20 ADORA1 MED31 ZMPSTE24 ADAMTSL3 NMT2 ADAM30 UGCG ADAMTS7 PRKAR1A IFNA10
L3MBTL1 ADH1A ZNF702P DCBLD2 MACF1 PFKFB3 GNLY AVPR2 SEC14L1 PAPOLB FBXW2 AFF4 MRPS7 PSMD11 GRB14 ADGRG6 CDC27 SLC30A1 UBE2W TNFRSF10D MAL PARG UXS1 PTBP3 GUCY1B1
IL36R ROR1 DYNC2LI1 SP1 TUBGCP5 XRCC4 IFNA5 NPEPPS STAT1 RARRES2 HSDL2 STAM2 ARFGEF1 ARHGAP24 ZMYM6 VENTXP1 UGT8 OR10H2 P2RY14 TOM1L1 BMPR1B

Low expression (162):
ZNF574 SLC22A14 NACA2 DCPS ZNF224 ZNF354A ABCG2 CDKN1C GRK4 POLH PIDD1 LIPE MEOX2 SLC11A1 RBM23 TNK2 PTN TRAPPC4 SORT1 GSTM2 ZNF222 CSTF2T LIN37 GTPBP1 GAN
STX5 CIC UBN1 SLC25A10 TFPT CDK11B ALDOC ZNF205 KLF2 SLC12A4 PIAS4 PRPF19 HMBS MMP2 THAP7 GTPBP8 CAMLG GPN2 CAPN5 ASB8 RAB4B ZBTB14 PKD1 PRDX2 GSTP1
ARSB MEA1 ENPP1 OAZ3 L2HGDH TMED1 RUNX1T1 BAAT WFDC2 NPR2 NPAT UBE2B LHPP HOXC8 SOX2 MIER2 SF3A2 CAPN9 AMPD3 ZPR1 HBE1 RNASE2 MYO9B ZMAT5 RFPL3
DES SUPT3H FBLN1 MMP10 STMN2 ATP5MG TNRC6B GALC CCDC40 PLCB1 HEMK1 POLR3B DVL1 PLXNA2 ACD USF2 HMGA1 LY9 EPHB1 CCDC121 ZNF576 DEXI DSP VPS4A ALG9
HERC5 SLC8B1 EFR3B RNF25 PRKACA IL33R APOE NIPAL3 TRIB2 GSTA1 DKFZP564C152 TMED9 MLST8 POLR2F MNDA PLP1 NAA80 PIGQ H1-10 CNPY3 RPAP1 H2AX TMEM168 GMEB1 UTS2
INTS11 VPS37C REXO2 ACTR6 TRPM3 ALDH3A1 CDH11 FUT7 AOC2 SRD5A3 SLC35E2A CA5BP1 ZNF22 SIPA1 CYTH2 FAM13C IL1RAPL1 COQ8B PI3 KPTN IGLJ3 TNN LSM2 GABRR2 ASTE1
SERPIND1 TBCB VAMP2 MTMR8 TRMT2A ZDHHC4 KNG1 ZBTB35 CHRDL1 HCLS1 FBXO42 SRPRA
